# abi-1

Organism: Caenorhabditis elegans
Source: WormEnrichr library PPI Hubs BioGRID 2018
Set type: interaction partners of the named gene

Genes (12):
ceh-17 rpy-1 vab-3 M04F3.5 alp-1 F41B4.1 phm-2 M57.1 pat-12 dyb-1 Y50D4A.4 mig-10
